Organism: Homo sapiens
Source: ChEA3 tissue library, innate immunity
Content: genes co-expressed with the factor in samples of this tissue

Co-expressed genes (300):
RGS20, SPSB1, GCNT4, SSTR2, TNFSF9, IL27, IL10, DYRK3, OSR2, RHCG, CLCF1, OXTR, RND1, DIRC3, PANX1, PTX3, GPR132, C11orf96, PGM5, ITPKC, ACOX3, MGAM, NOCT, GPRC5A, APOL2,
SSUH2, SLAMF1, RIGI, RIPK1, N4BP2L1, SLCO3A1, NIPAL4, MFHAS1, TM4SF4, TMEM63B, ERFE, IL7, BLACE, IL1RN, MAMLD1, CATSPERB, FFAR3, FOXF1, PML, ZAN, RP11-726G1.1, DUSP2, LGALSL, TMEM217, IL15,
ZNF277, RIPOR3, BCL2A1, STRIP2, GFPT2, CFHR3, ACTN2, GBP1P1, DCP1A, GRAMD2B, KISS1R, WNT1, ATF7IP2, CFAP99, TRAF3IP2, NKX3-1, ICAM1, CYP7B1, ACOD1, C1orf21, NOD1, DNAAF1, HIVEP2, SOCS1, IL15RA,
RNF19B, ARL5B, EHD1, ZC3HAV1, BATF2, RNF122, KRT8P45, TNFAIP8, TRIP10, HES4, DDX60L, CDCA4, ABTB2, PTPN1, ANGPTL4, HELZ2, RPLP0P2, SLAMF7, ARID5A, CGAS, STAT5A, PALS1, TENT2, TRAF1, ZBTB42,
NECTIN2, TSLP, CCNJ, TGM7, THAP2, CTD-3088G3.8, FSD1L, ANKLE2, CCRL2, GTF2B, TJP2, ST18, SLC25A28, NCOA7, SDC4, LIMS2, ELOVL7, LACTB, CCL4, CDKN2B, SOCS2, PTGS2, ATP10A, NABP1, SHFL,
TMEM252, CCL4L2, SYTL4, GREM1, EEF1AKMT3, FNIP2, CAPSL, STAT4, KLF9, SPATA13, PTGES3P1, BLZF1, BAMBI, MMAA, CKB, SOCS3, APOL1, CR1L, IFI44, ISG20, RAPGEF2, HDX, RHOU, MASTL, EPG5,
DDX52, RAB12, COL5A3, CD40, PRDM8, KRTAP21-1, TP53INP2, SPATA31E1, LRRC32, SOD2, HIGD2B, SAXO1, GALNTL6, OR7E101P, LCN6, RTP4, PELI1, GCH1, ACSM5, PFKFB3, TCP10L2, ELK1, SMIM3, DSTYK, LRCH1,
RRN3P3, DHX58, SAMD4A, ADIRF, CA13, APOL6, SAV1, GBP2, C2orf76, OASL, ANO5, TICAM1, RP11-210H10__A.1, LITAF, IL36RN, PHACTR4, ETV7, NEUROD2, CCDC117, CH17-472G23.4, RDH14, ADA, TDRD7, MRPS24, MAP3K8,
RELA, NBN, BANP, TRIM25, FAM186B, NEURL3, HERC6, GNRH2, TPBG, RASL11A, BCAR1, CDC42EP4, MICALL1, ADRB2, PPP1R15B, TNFAIP3, ADAD2, WBP4, HNRNPA1P40, CEBPD, FEM1C, BCL3, GPR42, PHF11, PXT1,
HPN, FAM177A1, SLC41A2, KIRREL2, EOGT, STARD8, TMEM140, EMP2, PTGIR, DNAJB6, ZNFX1, TNIP1, PRXL2C, RP5-892F13.2, BIRC2, TMPRSS13, IL1R1, TNIP3, PDGFRL, MTCO1P4, CCL5, ATXN7L1, ZNRF1, TMEM62, ZBTB43,
CTNNBL1, RPL6P9, ADPRS, RBBP8, CCSER2, CMPK2, TNFAIP2, ASTL, EXT1, KLK10, TMEM106A, ISG15, MMP19, LHX2, NCS1, GGCT, STX5, CD274, DENND2D, PARP12, RNF149, GGN, MFN1, RP11-96C23.11, STIMATE,
PRPF3, CDC42EP2, ACVR1B, CCDC200, L2HGDH, RP11-705C15.2, ZHX2, PRR5, TEC, EFNA1, ETV3L, ZNF200, MYO10, HCAR2, KMO, PALM2AKAP2, HAS1, FJX1, ZC3H12A, CCL3L3, OGFR, FTLP8, SNN, PRLR, MEFV

Transcription factor: THRB (thyroid hormone receptor beta)
